Organism: Rattus norvegicus
Source: Alliance of Genome Resources disease annotations
Evidence codes: IEA electronic annotation

Associated genes (1):
- Armc9 (armadillo repeat containing 9): implicated via orthology, IEA based on ARMC9 (Hsa)

Disease: Joubert syndrome 30
A Joubert syndrome that has material basis in homozygous or compound heterozygous mutation in the ARMC9 gene on chromosome 2q37.
Identifier: DOID:0080275
Synonyms: ARMC9-RELATED CONDITION; ARMC9-RELATED DISORDERS; ARMC9-related Joubert syndrome; JBTS30
Parent terms: is a Joubert syndrome
